Gene list: adrenergic receptor activity (GO:0004935)
Species: Danio rerio
Database: FishEnrichr library GO Molecular Function 2018
Set type: genes annotated to a Gene Ontology molecular function

Genes (26):
- drd2l (dopamine receptor D2 like)
- drd2a (dopamine receptor D2a)
- drd3 (dopamine receptor D3)
- taar19t (trace amine associated receptor 19t)
- drd2b (dopamine receptor D2b)
- drd4-rs (dopamine receptor D4 related sequence)
- adrb3a (adrenoceptor beta 3a)
- adra2db (adrenergic, alpha-2D-, receptor b)
- drd4a (dopamine receptor D4a)
- adra2da (adrenergic, alpha-2D-, receptor a)
- adrb1 (adrenoceptor beta 1)
- adrb2a (adrenoceptor beta 2, surface a)
- adra1ab (adrenoceptor alpha 1Ab)
- LOC100331077 (histamine H3 receptor)
- adrb2b (adrenoceptor beta 2, surface b)
- adra1aa (adrenoceptor alpha 1Aa)
- gpr101 (G protein-coupled receptor 101)
- adra2a (adrenoceptor alpha 2A)
- adra1ba (adrenoceptor alpha 1Ba)
- adra2b (adrenoceptor alpha 2B)
- LOC100330650 (alpha-2B adrenergic receptor)
- adra1bb (adrenoceptor alpha 1Bb)
- adra2c (adrenoceptor alpha 2C)
- adra1d (adrenoceptor alpha 1D)
- hrh3 (histamine receptor H3)
- adrb3b (adrenoceptor beta 3b)
